# U6 snRNA 3'-end processing

Organism: Xenopus tropicalis
Source: Gene Ontology annotations
Aspect: biological process
Evidence codes: IBA biological aspect of ancestor; IEA electronic annotation

Any process involved in forming the mature 3' end of a U6 snRNA molecule.

Genes annotated directly (1):
- usb1 (U6 snRNA biogenesis phosphodiesterase 1): acts upstream of or within, IEA | involved in, IBA

Identifier: GO:0034477
Synonyms: U6 snRNA 3' end processing
Parent terms: is a snRNA 3'-end processing
